GOBP_NEGATIVE_REGULATION_OF_SYNAPTIC_VESICLE_EXOCYTOSIS
Mus musculus, MSigDB 2026.2.Mm, GO biological process

negative regulation of synaptic vesicle exocytosis

Exact source: GO:2000301

Members (6):
- Braf (B-Raf proto-oncogene, serine/threonine kinase)
- Cdk5 (cyclin dependent kinase 5)
- Fmr1 (fragile X messenger ribonucleoprotein 1)
- Rap1a (Rap1a member of RAS oncogene family)
- Rap1b (RAS related protein 1b)
- Syt4 (synaptotagmin IV)
